Geotrichum candidum: curated Gene Ontology annotations
Source: UniProt-GOA
Evidence codes: EXP inferred from experiment

extracellular region (cellular component, GO:0005576)
- LPMO9A (AA9 family lytic polysaccharide monooxygenase A): located in, EXP PMID:28919928
- LPMO9B (AA9 family lytic polysaccharide monooxygenase B): located in, EXP PMID:28919928
- LPMO9C (AA9 family lytic polysaccharide monooxygenase C): located in, EXP PMID:28919928
